Organism: Homo sapiens
Source: KEA3, prePPI library (part 1 of 2)
Content: binding partners predicted by PrePPI

Interacting proteins (4669):
ADRM1, GRB14, CRK, USP3, PKD2L2, MTMR12, DLG3, EPS15L1, NRF1, NR1H2, ZNF443, ANGEL2, SLC25A24, SSU72, ABTB1, ERLEC1, ALK, AMBP, ATP11B, CSTF1, CACNA1F, SMARCC2, H3-3A, CLASP2, AKAP1,
CCDC88A, CLK4, CALCOCO2, EHMT2, KLHL12, ZNF614, ZNF417, PAK2, VRK2, ZNF777, ZNF829, RBM4, PLEKHA1, SUMO3, ZNF707, CLIC6, DCBLD2, MPZL1, PTPN9, AAMP, PRMT3, NUCLEOLIN, NAA16, TBC1D24, EDEM3,
ZNF470, PAK5, METTL3, CPSF3, KATNB1, CKS1B, TRPV6, GRSF1, SAP18, ASB8, EFL1, HERC4, AP2B1, TP73, RPS28, STN1, IFNAR2, GPN3, EIF3E, SMU1, MAIP1, NDUFAF1, PPFIA1, PTK2B, ATL3,
UBE2H, PKM, RAP1GDS1, SAFB, FGFR1, DDX39B, ZNF549, NFE2L2, SMS, PFDN1, NXT2, UCHL5, GPSM2, DAG1, RNF14, ATP5F1C, RAB5C, LSM14A, ARMC8, SERBP1, PRKAR1B, RHOA, DDX31, VPS35, ZNF567,
SAMD8, OSBPL8, RGS18, PSMD11, LMTK1, CEP57, COQ8A, FNTA, CYB5B, ORC4, SRPRA, ANKRD13A, KMT2C, PPP1R12A, CFLAR, GTF2H2, RDM1, TTC31, ZNF641, NOTCH1, CREM, FGD6, ZNF333, PLEKHA3, RBFA,
PSMC6, AHSA1, RIPK4, FRMPD1, ANKRD23, CUL4A, EIF3A, RHOG, INSR, SIRT1, IFI35, MELK, ZNF451, CARD9, RBM18, CWF19L2, UBXN8, APEX1, RPAP3, GTF2B, ANKRD30A, ZNF25, CACNA2D2, EIF2S3, ASB3,
ZNF415, TRAF2, VAV3, TSPY1, TBCK, GGA1, KIFBP, RBM34, FKBP5, ASB11, HIRIP3, LSM2, RNF113B, ZSCAN1, NDC80, NRARP, MTDH, ZNF274, TFAM, TAF5, SH2D1A, ZNF286A, THUMPD1, VPS41, ZYG11B,
NAA50, GSC, HSDL2, SENP3, CAV2, LSM8, INHBA, NSFL1C, IGSF3, ASB5, EXOSC2, RBMX2, IMPG1, TUBD1, ATG4C, STK39, SNRPG, ADAMTSL4, EXOSC4, SLC25A13, H2AZ2, DNAJA2, HERPUD1, ISY1, NLK,
HOMER1, THG1L, RP2, SEC11A, SEPHS1, PRKAA1, YAF2, THRAP3, CHD2, ZNF420, MAD2L1, PHKG2, DCLK1, TRIB2, CNPPD1, IL16, SDHC, ELL, FBXO3, ASB12, ANKLE1, CETN3, BAIAP2, NMT2, MAGI2,
GTPBP4, CLIC2, CBLC, PINK1, HACD3, USB1, TSSK6, HSPB3, SPAG16, LARP4B, GRK1, RPL18A, AMHR2, NANOGP1, UNC45A, CCNY, ERH, NOTCH3, SNX33, REXO1, EIF5A2, STAU1, SRSF6, RAD23A, ABCE1,
INVS, ZNF215, FASN, RPA3, UBL5, SCO1, SPAST, RNF125, NOL6, DYNC2LI1, H2AC4, ERCC3, ABCB7, EPHB3, SYNJ2BP, H1-5, TENT4B, ELK4, RASA1, EEF1A1, EIF4A3, CARHSP1, GUCY2D, RAD17, XRN2,
ZNF552, USF3, RPS18, ACOT9, LRP8, SPG21, SHPRH, HDAC1, EZR, AIPL1, RNPC3, LRATD2, RPL17, CLIP3, NEBL, CALML5, PIK3R3, NCOA2, ANKRD52, MGA, GDAP2, ZKSCAN1, ANP32E, FTSJ1, AP2M1,
ZNF519, ANKRD31, OAZ1, PRKAR2A, BLVRA, GSPT2, IGHV3-48, MYC, RFC1, UBE3C, BBS2, EHD4, UEVLD, TXNDC12, PPP2R5D, TNFRSF21, TDRD3, MRPL2, ADD1, BRF2, CUL3, RPS9, ZNF90, PTEN, WDR47,
WBP4, ZNF169, LIMD1, PTPRC, BRD7, ATAD2B, APLP2, HNRNPA1, RRP8, ZNF763, GRAPL, ANKRD1, TAF5L, RIOK2, FDX2, LCP1, DHX38, DENND1B, NOMO3, ZNF232, SNX9, ELK3, SLA, HNRNPF, PSMC5,
DIXDC1, PIK3R1, SOST, ENO1, ATG7, SMC1A, CAPN7, PARD6G, DVL1, SDHAF2, CSNK1G1, CDK2, PRKAB1, MAP2K5, ERLIN1, H2BC10, AIP, ACE, ANKRD20A1, SMARCAL1, STAT3, ZNF20, PIK3C2A, TMOD3, MTA1,
EIF4A1, NFKB1, ADCK1, MRPL21, CHEK1, ARFRP1, PATL1, RAB9B, DNAI2, TOGARAM1, TTC1, ZNF550, ZNF557, ZKSCAN8, ZNF613, ZNF114, RAC1, NUP43, VBP1, BRAF, H2BC14, ANKRD50, RWDD1, DHX37, ZNF792,
THAP1, PSMA2, FCGR2C, STK17B, HSP90AA1, CBX7, UBE2V1, VSX1, FHOD3, ZRSR2, SRGAP1, EYA3, NIT1, UBE2A, CNOT12, SRGAP2, AKAP11, PDSS1, USP10, ZNF813, PTBP2, ANAPC2, GRIN2B, GABRA2, SOSTDC1,
SAMD7, CCND2, CNTNAP3, MRPL12, CETN2, CHST10, RABEPK, CTDP1, ANKRD7, CFAP36, RARS2, FOS, FAR1, MAPK8, CLK1, DCAF7, RNF146, PCBP3, HMGA1, URI1, PDP2, WDR97, RBM19, MTMR9, U2AF1,
ARL5A, MRPL23, MYL10, CFAP43, SPIN4, RAN, SUPT5H, CEP78, ALKBH8, SMPD3, AGAP11, RIN2, H1-10, NUDCD2, ZNF3, MIEF1, CDC73, VAMP4, LPCAT2, NME3, CDX2, VPS26B, UBE2N, NPM1, LONP2,
ZNF433, CDK14, TYW3, XRCC1, ABCA1, FBXL3, MAGOH, DOCK4, TARS1, STX6, KRT9, CDK11B, TRPA1, PSMD6, GNAL, ZC3H15, SASH3, PAPOLG, STK38, YWHAZ, TUBA1B, PTPRR, PSMB5, FBXL8, BRD4,
HNRNPL, SDF4, FADD, PAN2, APMAP, LMAN1, DCP1A, PDZD8, H2BC21, IFT122, UBXN1, CDK19, RPL4, CALML3, SNX13, MIER3, DAZAP1, BRSK2, ZNF436, HINT1, RPL8, INTS12, SENP2, HBS1L, ROR2,
ZNF384, RECQL, IBTK, TBK1, GNA11, FGF13, RBBP6, PRP4K, LDB1, STK38L, PRKAR2B, ZNF19, NSA2, USP33, KPNB1, KSR1, NDUFS4, PABPC5, LARP7, RNF8, GUCA1C, MOS, CWC22, NPHP3, CNOT4,
NOL8, TMEM14A, DDX54, ZNF782, STK24, TNRC6A, CARNMT1, ARL8B, ANKFN1, UBE2L3, ZNF254, HOXB7, ZFC3H1, DDX55, PFKFB2, ELOB, ARHGEF4, MAP4K4, ZHX1, RPS6KL1, HOOK3, RAI14, TP53BP2, GAS2L3, ANKRD18B,
KRAS, ESPNL, LCP2, CDKL3, ZNF174, PPWD1, HEATR3, GNB1, HIF1AN, STXBP5, HRH2, PPP2R5E, DDX21, ANP32B, CIRBP, WEE1, METTL26, SMNDC1, RPS16, GRAP, CCNC, NFKBIZ, ANP32A, EIF4A2, MAPT,
RABL6, SCAP, TYMS, VCPIP1, RBM25, CDT1, ZNF823, SUGP1, HTATSF1, ANKRD6, GNL3L, CWC27, NUDT5, ZNF850, PRKD1, RNF17, KMT5A, UBE2F, LSM5, MRPL1, ING5, PPIA, PFKL, ZNF554, GNAI2,
ZNF100, GRPEL2, GTF2H5, MTIF3, HSPE1, DKK2, TXK, PIN4, BACH1, MPP7, EFCAB6, SMARCA5, WDSUB1, WDR82, GLO1, DNAJC1, THAP4, CRYBG3, CPSF7, APC, NEK8, MTHFD1, RCAN3, BTF3L4, ZNF227,
VDR, PDIA6, NOX5, ABHD17C, CELSR1, PUS7L, FAM135A, ZNF141, EMC9, STYX, ZNF623, FOXL1, MTIF2, CENPC, TRAF4, SGPP1, DHRS7, TNP1, TRAPPC12, P4HB, ANKRD9, CTTN, LRPPRC, FCGR2A, CMTR1,
ERI2, DUSP13B, UTRN, ZNF699, LRRC59, GSPT1, IGFBP5, ZNF571, TOPBP1, IFT27, ZCCHC2, C2CD5, BCLAF1, KLF4, H2AC1, ZNF397, WDR44, H2BC3, SIRT7, ELL2, CASK, F13B, EDF1, DIABLO, GCFC2,
FRMPD4, ADGRB3, CHERP, EIF2S2, DDIT3, RIOK1, ZFP91, ALKBH1, MAGI1, NOLC1, BHLHE41, TSNAX, HSPA8, SCNN1A, PSMB8, PDIK1L, EPHA8, GMIP, ZNF337, UTP6, EVI5, UHMK1, STAT1, RBFOX2, NTSR1,
SDE2, HDAC2, LUC7L2, ZNF18, ATG16L2, TERF2IP, ASB7, TTC14, GSTCD, SPTAN1, DLAT, BIN1, SH3RF2, PNCK, PEX19, CC2D2A, ANKRD20A5P, RGS8, SEC31A, OSGEP, PALB2, RPL27A, SRP19, EIF5, RIOK3,
HECTD4, SPRYD7, NEK9, ZNF331, RUVBL2, POLD3, GIN1, PAICS, BAIAP2L2, HUS1, RAPGEF2, DDX51, PDCD5, TAF1, TSSK1B, TIMM44, LIG3, CHMP1B, DCAF5, NCOR1, ANAPC11, FUBP3, CNOT10, FZD10, PFN4,
SWAP70, NBEAL1, IWS1, COPS8, POP7, IRAK1, DTD1, HINT3, INPPL1, RYBP, ZNF248, CCNF, WDR45B, NAP1L1, ERCC6L2, SETSIP, TMEM62, PLEKHA2, EPRS1, DYNLT3, SEPTIN10, EPB41L3, HMG20B, GSTK1, KIT,
SSRP1, YWHAE, MAST2, ABHD12, GAPDH, GTF2IRD1, DMXL2, EIF2AK2, ADGRA3, REST, SKP1, MPP1, MFN1, CLNS1A, ZNF2, BIRC5, SNX3, PABPC3, NIP7, ANKRD45, BRD3, CTR9, LAMTOR2, OXSR1, PARD6B,
BUB3, RRAS, TBL1X, SAP30BP, XRCC4, WDR4, CTNNBL1, ZNF569, RBM10, EXOSC7, SMAP1, TTC3, RBMX, FBXW8, FUBP1, PALS1, ZNF229, AP1M2, COQ8B, TMF1, PDCL3, KDM5A, MTRF1, CNOT9, CTCF,
FEM1A, GEMIN5, ZNF230, SESTD1, WDR7, RGS1, PXK, CDC40, SPINT2, BCL10, LHX4, BANK1, LMAN2L, PITHD1, POLR1B, SLK, GRPEL1, H2BC15, SNRPD1, XRCC6, MAPK8IP1, TMX2, MCM3, HSP90B1, GNB1L,
OBSL1, GPI, CDC42, KLHL15, PCGF5, GUCY2C, IGHV4-34, EIF4E, PRKCG, SENP7, ZNF555, NUDT12, PLCD4, PRXL2B, USH1G, PNPLA6, CSN2, FGF12, ZNF419, CGREF1, DDX23, SAMD3, ARFIP1, SMG5, ZNF565,
TBCEL, GSK3A, ATAT1, ZNF616, PDK3, RAB10, HSPA5, RUSC2, ANAPC5, SYNJ1, NFAT5, RPS5, CDC25A, IRF2, AIRIM, CUX2, GNB3, LARP6, KIF5B, EIF3C, SEPHS2, SH2D5, KDM2A, SETD2, EIF5B,
DNMBP, ETV6, MSI2, ANK3, INSRR, MBD1, SNUPN, EEPD1, ANKRD36B, VAV2, RPP38, KANK3, HSPA2, BPNT2, ZIK1, IFT25, ZNF446, TAOK1, TRPC7, CLCN3, NRAS, DDX11, CDK6, CSMD3, RIDA,
CALU, CHD8, PTPA, NXPE3, BSG, RAVER1, TDRD5, DMAC2, FADS3, CELSR2, PSIP1, PIK3C2B, ANKRD63, CUL5, RYK, CMTR2, CPEB4, VSX2, RAB14, SURF6, KRI1, VCP, SSB, RBM8A, KAT14,
DUSP4, ACOT2, CLASP1, ARHGEF7, LRRC40, ESPN, TMX3, SLC30A7, RPF2, CTDSP1, ATP1B1, PRCC, H2BC9, DAAM1, CLIP1, CHD4, WSB2, PPP2R5C, BAG4, AUP1, FRMPD3, ABITRAM, PDCD4, H1-4, PTK6,
EML5, ZNF212, COPS2, GNB5, EIF2S1, CTDSP2, STK3, L1CAM, RFC3, SH3YL1, KANK4, FKBP8, SBK3, ZRANB1, HNRNPH1, TBPL2, DHX30, ZBTB33, PRMT7, ZSCAN5C, APPBP2, SUPT6H, IMPACT, SETD5, DFFA,
GRK5, MYLIP, COPB1, POLR1A, MTX3, TRIM24, SAP30L, TCEA3, PICALM, MAP3K20, ULK3, TULP4, H2AC25, SKAP2, NEK11, LDHB, ASB13, UBA5, ZNF182, LRP1, MTMR3, CAMSAP2, SMARCE1, IFI16, CDC34,
FIP1L1, B4GALT7, ARPC1B, EPB41L5, PRKRA, VPS16, ZSCAN16, GTF2A1, FARSA, HBP1, ZNF30, NAP1L4, STX7, SOCS6, KLHL42, HDLBP, PCCA, DAW1, KPNA3, RPL23A, ZNF22, MUSK, CIAPIN1, NPR1, NSMAF,
CASP6, CDK3, ZNF440, TXN, HNRNPM, THOC3, PTPRG, NTRK3, SRRM1, GRK7, PRKACA, PM20D2, NUTF2, NCAPG2, HDGF, TSSK3, NFKBID, ZNF91, ACACB, RPS20, PEX7, PPP1R2, SETDB1, ARL2BP, BTBD10,
SAMD10, NAA30, MICU1, NCF1B, PSMB1, BDP1, FBXL20, DAPK3, MRPS18A, PES1, COBL, AGAP6, TANC1, ITGB1BP1, ULK2, MMUT, IP6K1, ZNF773, GPN2, CEP43, SNX17, EIF4E2, RNF7, CRYGC, RNF11,
NUP98, PPP1R13B, ELP1, PRKX, NHLRC2, DDX27, ABL1, CIBAR1, PLA2G2F, PLEKHA5, LRRK2, NECAP2, FTSJ3, N4BP2L2, MET, DGCR8, OCRL, KALRN, IRAK3, HERPUD2, EPHA5, STAP1, EIF3H, ZNF302, CNOT6L,
INTS11, DCAF10, GYS1, EIF3B, MLKL, GALT, FGF17, SF3A1, ARHGEF10L, MAP3K14, RAB1A, CAMTA2, UBE2D4, OGA, BAIAP2L1, ZFYVE26, TXNDC16, SF3B6, NCK1, PRKCH, TRIB1, TMTC3, CACYBP, POGLUT3, DDX18,
EFTUD2, ZZZ3, TEX30, RAC3, NARS1, CILK1, AHCYL2, GABRR2, EIF2B5, TRMT11, DSTYK, CDK5, RPS6KB1, EFCAB7, MAP4K3, RNF41, REXO5, GRWD1, SAR1B, F11R, SRBD1, USP7, EXOC6B, RNF5, PPP2R2D,
RAB12, STT3B, METTL13, LUC7L, LRP5, GRK6, ARPC1A, RAD18, PPFIA2, PRIM1, YES1, USP9X, ZMYND11, TNNI3K, GNL2, PSMD12, VARS1, DYNLT2B, RPS15A, CLSTN1, ZSCAN12, H1-6, RND3, ARL16, NSF,
ERBB3, ZNF510, ZBTB1, PRKACB, SORBS3, NOXA1, CDK16, RPS6KA2, TFDP1, RNF126, PARVB, ZNF283, BRPF3, AGAP5, LMTK2, LAMC3, UQCRB, ZNF518A, EXOC2, EEF1D, B4GALT3, KPNA1, RAD51, TUBB4B, EIF4B,
HHEX, NKD1, COPS7A, ATG12, GLI3, EIF4G2, KCNK4, SNCA, ZNF85, ZNF530, MRPS5, NAA15, MAP1LC3A, USP30, PDK4, CRISP1, L3MBTL3, ABI1, LIMK1, RNASEL, RUNX1T1, GPANK1, CANX, PHF20, GPN1,
NMI, ZSCAN29, MFSD6, WDR37, ZNHIT1, ZNF778, GALNT7, ZNF430, ZNF132, PPP2R2A, CELF3, PRDM2, HPCAL1, KAT5, ARCN1, PPP1R1B, AMFR, SIK3, ANKRD22, NDUFS8, CCNE1, GTF2H1, SYMPK, SRRT, ZNF507,
PACSIN1, MRPL4, ZNF197, CSNK1A1L, CNKSR3, SEC61G, DYNLT1, PEX5, IGFBP7, MAST4, SCYL3, RASSF3, DMPK, ARID4A, POP4, KDM1A, ANKRD55, ANKRD13B, CENPE, FRS2, EPHA4, SNX5, ADCK5, RBMS1, CRLF3,
PCGF3, FAF2, PSEN2, FGF11, PHF20L1, ZMYM2, SEPTIN8, DDX17, CSTF2T, PTPN11, SPRED2, DCAF4L1, ZNF154, RPS6KA6, GRK2, MAGOHB, ZNF189, EEF1B2, NFYB, EMC2, ZFP92, REL, ZNF24, PJA2, HINFP,
SELENOW, ZNF853, WDR27, NPM3, BCAN, RCN1, HSF2, RPL35, ACOT7, PTPN4, ZNF551, RPS6KA4, STRADA, FAT1, DDX10, DDX20, ZNF155, DROSHA, NOP58, PPP1R12B, RING1, ANKS4B, MACROH2A1, GALNT11, ZSCAN20,
NFKBIB, OARD1, PDIA4, IKBKE, HFE, NUAK2, GALK2, HDAC3, TRPC1, ATP2B1, CREB3L1, YBX3, ACAP2, HNRNPAB, DIPK1C, PCID2, MYB, SRSF2, RINL, NCAPG, ZNF658, PACSIN2, MINDY3, TP53RK, EPB41L1,
MRPL44, ZNF816, POMGNT1, ZNF195, QDPR, POLR2J, GABRR1, TUBB, PRKD2, RPL5, USP42, PPP1R13L, UBE2E2, ATP6V0A1, ANKIB1, DNAI4, GNA15, BCL3, TRIM27, GTF2F2, ATP5F1B, VPS28, MAPK8IP2, ZNF559, MAPK15,
STK32B, PPIG, CTH, MDH2, STMN1, SOWAHB, SOCS4, DVL2, PLEKHB2, H2AX, ALCAM, DIPK2B, PSMC4, P4HA1, COX11, AGAP4, ANKMY1, SREK1, THUMPD3, MTA2, FN1, RANBP3, RBSN, CDC23, OTUB1,
SUCLG1, SHC4, RPL35A, ELF1, PLA2G5, RBM42, TOP1, TRAF3IP2, TAF1L, PRKCI, TTBK2, LATS1, LIG1, GINS1, PACS1, TDRKH, SETX, ZNF180, WDR72, METTL6, SERPINF1, AHI1, PRPF38A, TMEM131, CBX1,
ERBIN, SF3B3, SRSF8, CHRNE, PPP2R2B, CSTF2, IGHG1, UTP18, RCBTB1, MIOS, H2AC21, ZNF221, RAP1B, PSMD14, SH3TC1, RAD1, VDAC2, PIM1, MAP1LC3C, ARF1, PPFIBP2, CERS5, MSH6, CCNB1, KLF2,
PDZD11, HOMER3, ANKRD34B, DDT, G3BP1, RAP2B, NME7, METTL17, MME, SH2B2, THOC1, UBL4A, TMX1, SH3KBP1, ARHGEF28, F5, DOCK7, GTF3C2, HNRNPA3, BCOR, H2BC18, PRMT1, DNAJB11, KHDC4, ACIN1,
CEP20, CDC42BPA, NFX1, IGFBP3, C1GALT1, H2AC12, DHX8, ANKDD1A, NDUFA10, DYRK1A, MGMT, PLEKHF2, RFC5, MYO1B, ZNF621, RPS14, ASH2L, RSKR, ZNF177, ZNF143, RPL7, AMMECR1L, SF3B1, SH3GLB1, ARR3,
BMPR1A, ZKSCAN7, TRAPPC4, FGF14, NCF1C, ICMT, FKBP6, KLHDC4, SLA2, MAP3K5, PTPRB, MACF1, PRPF4, ACAT1, ZNF682, SKIC8, RCOR1, RB1, GNA13, ZSCAN31, HIF1A, ZNF764, POLR2A, BBS1, ZNF268,
NUS1, DDX19A, ZNF83, RAB1B, HIPK2, IRF2BP2, CDC42BPB, FCHO1, SHD, NADK2, PDHB, KDM5C, DDI2, STRADB, JAK1, NFKBIL1, VPS50, ABHD10, USP8, WAS, KMT2A, PTPRD, MAPKAPK3, DPH5, CDKL2,
ANKRD35, SKP2, HSD17B7, BTBD1, CDX1, PARD6A, MIF, RBBP4, KBTBD2, FAM120B, RASD1, NUDC, WDR76, PAFAH1B2, SLC30A6, POGK, ZNF585B, ELAVL2, ZNF273, RPIA, WDR46, SASS6, SRSF3, ZNF670, RNF6,
CYTH1, PTRHD1, RAB31, WDR53, GMEB1, IVNS1ABP, ING3, TRIM37, MAG, KICS2, LUZP4, CEP350, ZNF544, MCRS1, H3C1, ATF1, LHX1, RPL13, GAP43, TAOK2, EMC8, EIF4EBP1, CLK3, PTPRE, UBA52,
RPS7, PARP1, AKTIP, MFAP1, RFWD3, ZNF772, RNF2, RPP25L, SRSF10, RPS6KB2, MADD, SETD1A, CDC25B, CCDC6, CAB39, TCF7, PPP1R12C, RBX1, FIGNL1, POT1, EPHB1, TNKS2, POLR2D, TXNDC15, DNAJB6,
FANCM, ROCK1, COPS5, ASPM, MAPRE2, RLF, ANKRD20A3P, NUCB2, SRC, CDX4, ETV3, RNF111, KCNV2, NSDHL, NOL9, ERN2, ZNF223, ST13P4, DCBLD1, TFDP2, EIF4G1, TSN, TTC9C, AATF, ZC3H13,
NEK7, YWHAQ, DRG2, ZNF256, MAPK4, PDCL, FCHO2, IQGAP1, GRAP2, PGRMC1, DDX46, HACE1, PML, SFRP4, CLTC, ACBD6, UBE2W, MRPS15, UBXN2B, NME4, ACP1, ECT2, ANKLE2, FLT3, MAP2K2,
CDC20, DCUN1D2, CELF1, MAP3K3, NFATC3, PSAP, BID, ANKDD1B, ZNF560, LIMK2, GRB2, CAMK2A, ERI1, SUMO4, HELLS, CLTB, CSDE1, KPNA5, BCL2L13, LOXL2, RPLP2, ACVR1B, PRPF31, ZNF584, NOL10,
ZNF680, TSC2, RAB18, MRTO4, GAB2, AASDHPPT, MRPL47, HELQ, CSMD1, VAPB, ZNF12, EZH1, LATS2, RRM2, RFC2, DNAJC13, ZBTB38, MAFF, ARIH1, RPS11, DBT, INTS9, RACK1, MYLK2, ITGA6,
RPL15, RPRD2, SYK, NCF2, UTP23, GDPGP1, ACTN3, TOP2B, GFM2, MRPL9, PSMA1, METTL16, LDHA, ZWILCH, MGME1, AUTS2, LSM1, AP1M1, HMGA2, SPP1, ZAP70, GTPBP8, SLX4, VTA1, GAR1,
FTO, RPRD1A, UQCRFS1, DCTPP1, DYNC1I2, PRKDC, RFXANK, DDB1, SLC18A2, MTHFD1L, ZNF160, DAPK2, ARHGAP44, GABPB2, ZNF638, STX3, ZNF14, ROR1, ASB9, USP39, HCLS1, NME2, MAGEA4, RALGAPB, CPD,
PMS2, FBXL4, GGA3, ACVR2A, FGF21, GULP1, SENP5, CLIP4, CDC42BPG, WDR77, HES6, RPF1, IGHV1-46, ZNF585A, ANKRD18A, DAGLB, P4HTM, HDDC3, RNF141, CDK17, ACLY, CAMK1, RAC2, RAB8B, PLA2G10,
CCNP, EGLN2, H2AC20, PRPF40A, MAPK1, DDX52, PSKH2, TLE1, EPHA10, TRAPPC6B, RNF145, PSMB7, ZNF26, PYCR2, TTC28, STX1A, SHE, PAM16, UBXN7, FEM1B, FRZB, TLE4, MECP2, BAZ2A, PPP3R2,
PCBD1, CMAS, NCOA1, MTMR6, ACVR1C, UBQLN2, ELMO1, SHROOM1, CMSS1, PLA2G2C, RRAGA, PDHX, FBXO21, ZNF486, SAT2, PDLIM5, BAG1, VPS37A, SKAP1, WDR5, ATRX, NET1, TIAM2, ABI2, SPIN1,
PELO, TRIM28, PTPRS, MKNK2, SCAND1, MAVS, ASB6, GNAT3, ZNF418, RPL19, DAPP1, CDK8, IREB2, ALG5, ZKSCAN2, GALNT2, ANKRD39, ANKRD12, PKDCC, PPP1R14B, ARID5B, PWP1, SBNO1, BMAL1, SGSM3,
PGAM5, ZNF564, SNX27, DDX5, ZNF396, MATR3, UBLCP1, POLR1F, SRP54, MAX, ZNF841, AQR, NDUFS3, SLC25A30, ZNF320, WDR5B, UBTF, RPL10, KLF1, TIPARP, RBPMS2, TRUB1, WNK4, RAB22A, ZFAND2B,
UBTD2, EMC1, FNBP4, ZNG1A, MIA3, DNAAF10, ARL1, UBE2K, DYRK2, SRPK1, ZNF234, RPL21, RPS25, PTK2, SLC25A3, ZBTB44, STRN4, MYSM1, DCAF13, MLLT1, OXR1, CSNK2B, TNK1, LIN7C, CDK9,
ADNP2, NBAS, HSD17B4, ARNT, ZNF620, HMGB2, ADAM10, ZNF845, SMAD6, RCC1, ASZ1, DDOST, EIF3J, ORC1, ZNF765, FZD4, ULK1, E2F5, NEK1, BIRC2, PLEKHO1, RNF19A, UGGT1, HAGH, CCT8,
SRSF1, EPHA7, PHB2, PIK3CA, MTRR, TIMM9, RAB2A, MYLK3, APOA5, STUB1, API5, ATL2, TSSK2, MAP1LC3B, PHAX, ZNF225, RPS6KC1, ZNF93, MRPS10, ANAPC10, SACK1B, IPO5, DYRK3, FKBP4, UFM1,
GLS, MOGAT1, SH3BP4, BLK, HSPA1L, MRPL19, GFUS, ALKBH5, FBXO31, ZNF233, TOMM20, UBE2R2, KPNA4, MCF2L, NAPG, RHBDD1, SFTPB, MTF1, ANKRD27, MKNK1, CDKN2D, MS4A1, RCHY1, GAPVD1, ZNF799,
DHX35, ZNF251, PPIL4, CORO2A, CCNB2, GTF2E2, AP4E1, ZCCHC7, GMFB, MAP3K13, PLAA, MTOR, TRAPPC2L, DIPK1A, GLRA3, MOK, PPP1R16A, TSG101, SORL1, RAB35, PSMC3, UTP15, PBRM1, PBK, ZNF674,
CELF2, LCOR, ARL8A, TMA16, AFDN, PCMTD1, EIF5A, ADNP, HADHB, FGF22, ENDOD1, PAK6, STYK1, MAPK9, TLE3, PEX2, CCNYL1, LCORL, PPP1CB, OR4D9, H2BC12, INO80, SNW1, AKAP10, HEMK2,
CBX4, CATSPER3, SEH1L, TIMM21, SH3PXD2B, CCNO, REV1, OGT, DUSP10, WDR54, SOCS1, CISH, ELOA3DP, HNRNPU, ANKRD17, NAA10, WDR36, FOXK1, PPIC, EGFLAM, SCYL2, UQCRC2, PLA2G2E, PLK1, SARNP,
PSEN1, CRYGD, RPS4Y1, NUB1, RRAS2, PSMD7, COPZ1, MOB4, MRPS27, CABLES2, CHAF1B, FGF18, RARG, WDR83, SOS2, ARRB1, ANKRD10, DNAJC8, PTPMT1, LTC4S, STAMBP, ATP6V1B2, CHEK2, ARRB2, CHUK,
MAK16, KIF18B, SPATS2L, ACTR6, ZFAND1, RNASEH2B, ZNF667, MST1R, TRIM71, SMPDL3A, PPP4R1, HSDL1, RNF34, NOL3, SNF8, POTED, AAR2, SNIP1, PLK3, APPL2, MACROH2A2, MRPL46, FGF8, PPIE, GTF2A2,
SH3PXD2A, ZNF284, FGF5, MORF4L2, ZNF200, ZNF350, MYCN, MYH9, ZNF33B, FLT1, DIPK2A, BCORL1, ZNF346, H2AC18, KCNIP1, ATP5PO, HSPB8, MRE11, CD82, CBFB, CENPS, RASA2, MAPK8IP3, DARS2, CCNB1IP1,
ZNF416, UBE2V2, POLR1H, RPRD1B, TEX14, PUS7, ZNF709, DPM1, FBXW4, BMS1, CTNNBIP1, FGD4, PLK5, BUB1B, PDK1, KREMEN1, ZNF599, RRAGB, LRRC47, SRPRB, ZNF205, DCLK2, SORBS1, CTDSPL2, DELEC1,
RDX, SOWAHC, RREB1, PRKCD, DDR2, LTN1, PDGFRA, ZFP64, PLA2G12A, PLA2G6, EIF3I, LRRC8D, ARHGEF9, COPZ2, HEATR1, H1-3, CASKIN2, NKIRAS2, NSD3, SFMBT2, ASF1A, SSBP1, TRAPPC1, DYNC1I1, PRKAB2,
DNAAF4, MATK, MAT2B, CREBBP, DNAJC24, RPGRIP1L, TDRD6, JUN, BRD10, SAT1, MPHOSPH10, PA2G4, ANKRD20A8P, POP1, NFYC, MZF1, NOSTRIN, CHD1, PTPN1, MPZL3, PIAS4, UHRF1, KLHL8, GINS4, TCF7L1,
TBC1D22B, ZSCAN5DP, AXIN2, PLCB1, TAOK3, HERC2, CNTNAP3B, SRSF7, ANK2, STARD7, ETNK2, NOA1, CPNE1, SCMH1, ZFP82, CALML6, ZNF562, RNF121, TTBK1, COPS4, KDM6A, MRPL3, SLF1, LMNA, PLK2,
FYN, MARK3, WDFY2, BMX, SPI1, RSPO3, MEF2C, GSTP1, ZSCAN32, MAP2K4, BAHD1, UBL3, MFN2, ZMYND19, DZANK1, RAPH1, SGTA, BAP1, RGS2, SPIC, ANKRD62, IGHG4, HSF1, MRRF, TSSK4,
ATP6V0B, ATG3, CLK2, LASP1, HDGFL2, LIN7B, NAA40, ZNF587, FCHSD2, SEC24B, WWOX, TONSL, KARS1, H3C13, PSMA4, CDKL4, HNRNPR, RPS6, WDR64, FLI1, KLHL11, KAT6A, DDX56, MBNL1, ING4

Kinase: CSNK2A1 (casein kinase 2 alpha 1)
